Kinome_709
Homo sapiens, DSigDB

Evidence: kinase inhibitor profiling, Roche panel

Targets (9):
- RET (ret proto-oncogene): Ki 10.0 nM
- ERBB4 (erb-b2 receptor tyrosine kinase 4): Ki 10.0 nM
- AURKB (aurora kinase B): Ki 3.98107 nM
- ERBB2 (erb-b2 receptor tyrosine kinase 2): Ki 3.98107 nM
- AURKA (aurora kinase A): Ki 10.0 nM
- SRC (SRC proto-oncogene, non-receptor tyrosine kinase): Ki 12.5893 nM
- LCK (LCK proto-oncogene, Src family tyrosine kinase): Ki 2.51189 nM
- EGFR (epidermal growth factor receptor): Ki 1.99526 nM
- MAP4K5 (mitogen-activated protein kinase kinase kinase kinase 5): Ki 12.5893 nM
